Organism: Rattus norvegicus
Source: Rat Genome Database disease ontology annotations
Evidence codes: ISO sequence orthology

Genes annotated directly (1):
- Gucy1a1 (guanylate cyclase 1 soluble subunit alpha 1): ISO from ClinVar

Disease: Moyamoya Disease 1
Identifier: DOID:9005580
Synonyms: MYMY1; spontaneous occlusion of the circle of Willis
Parent terms: is a Moyamoya disease
